Organism: Canis lupus familiaris
Source: Gene Ontology annotations
Aspect: biological process
Evidence codes: IBA biological aspect of ancestor; IEA electronic annotation

Genes annotated directly (2):
- A0A8I3MUS1: involved in, IBA; IEA
- MCUR1: involved in, IBA; IEA

Genes annotated directly: involved in, IEA (5):
- MCU
- SLC25A23 (solute carrier family 25 member 23)
- TGM2 (transglutaminase 2)
- MICU1
- MICU2

GO term: positive regulation of mitochondrial calcium ion concentration
Any process that increases the concentration of calcium ions in mitochondria.
Identifier: GO:0051561
Synonyms: elevation of calcium ion concentration in mitochondria; elevation of calcium ion concentration in mitochondrion; elevation of mitochondrial calcium ion concentration; mitochondrial calcium ion concentration elevation
Parent terms: is a mitochondrial calcium ion homeostasis
